GO term: regulation of calcium ion-dependent exocytosis
Species: Canis lupus familiaris
Database: Gene Ontology annotations
Description: Any process that modulates the frequency, rate or extent of calcium ion-dependent exocytosis.
Identifier: GO:0017158
Parent terms: is a regulation of regulated secretory pathway
Regulates: regulates calcium-ion regulated exocytosis
Child terms with annotated genes: negative regulation of calcium ion-dependent exocytosis (2); positive regulation of calcium ion-dependent exocytosis (6); regulation of calcium ion-dependent exocytosis of neurotransmitter (1); regulation of dense core granule exocytosis (1); regulation of acrosomal vesicle exocytosis (1)
Aspect: biological process
Evidence codes: IBA biological aspect of ancestor; IEA electronic annotation

Genes annotated directly: involved in, IEA (6):
- DOC2A (double C2 domain alpha)
- DOC2B (double C2 domain beta)
- SYT7 (synaptotagmin 7)
- RPH3AL (rabphilin 3A like (without C2 domains))
- A0A8I3NAH0
- RPH3A (rabphilin 3A)

Genes annotated directly: involved in, IBA (9):
SYT6 SYT8 SYT4 SYT3 SYT2 SYT11 LOC489080 SYT10 SYT13

Further genes annotated to more specific terms (6):
- CBARP (CACN subunit beta associated regulatory protein)
- CACNA1I (calcium voltage-gated channel subunit alpha1 I)
- ZP3 (zona pellucida glycoprotein 3)
- RAB3A (RAB3A, member RAS oncogene family)
- STXBP3 (syntaxin binding protein 3)
- SCAMP5 (secretory carrier membrane protein 5)
